Gene list: ChIP_SOX2_18692474
Species: Homo sapiens
Database: Harmonizome dataset ESCAPE Omics Signatures of Genes and Proteins for Stem Cells
Study: PMID:18692474
Set type: PubMedID
Association: gene-PubMedID associations by PubMedID of publication reporting gene signature
Measurement: association by data aggregation

Genes (2169):
A4GALT, AANAT, AARD, AARS1, AASDH, ABCA4, ABCA6, ABCA8, ABCB8, ABCC1, ABCC4, ABCD3, ABCG1, ABCG2, ABHD11, ABHD14A, ABHD14B, ABHD4, ABL2, ABTB3, ACAA1, ACAD8, ACAP1, ACBD3, ACBD4,
ACCSL, ACKR4, ACLY, ACOT1, ACOT13, ACOT9, ACOXL, ACP5, ACP6, ACSBG2, ACSS1, ACTC1, ACTL7A, ACTL7B, ACTN1, ACTN4, ACTR1B, ACTR3B, ACTRT2, ACVR1B, ADAM19, ADAM23, ADAM5, ADAMTSL1, ADAMTSL4,
ADAP1, ADAR, ADCY1, ADCY4, ADGRE5, ADGRG5, ADGRV1, ADH7, ADIPOR2, ADNP, ADRB1, ADRB3, AGBL4, AGER, AGFG2, AGMAT, AGO1, AGO2, AGPAT2, AGPAT3, AGPAT4, AGPAT5, AGTRAP, AHCY, AHCYL2,
AHNAK, AHSA1, AIF1, AIRE, AIRIM, AK5, AKAP1, AKAP12, AKAP19, AKIRIN2, AKR1C3, ALDH16A1, ALDH1A2, ALDH2, ALDH3A1, ALDH3A2, ALDH4A1, ALDH7A1, ALG8, ALKBH8, ALOX15, ALOX5AP, ALOXE3, ALPK3, ALPL,
AMACR, AMD1, AMD1P2, AMFR, AMMECR1L, AMOTL2, AMT, ANGPT1, ANK2, ANK3, ANKLE2, ANKRD1, ANKRD10, ANKRD11, ANKRD13B, ANKRD17, ANKRD23, ANKRD34A, ANKRD35, ANKRD52, ANKRD54, ANKRD6, ANKS4B, ANLN, ANO6,
ANP32A, ANXA11, AP2M1, AP3B1, APBA2, APH1A, APOA2, APOBEC1, APOBR, APOC1, APOC2, APOC4, APOE, APPBP2, APTX, AQP11, AQP3, AQP9, AQR, ARC, ARF6, ARHGAP10, ARHGAP12, ARHGAP17, ARHGAP20,
ARHGAP23, ARHGAP24, ARHGAP28, ARHGAP8, ARHGDIA, ARHGEF10, ARHGEF10L, ARHGEF12, ARHGEF18, ARHGEF19, ARID1A, ARID2, ARID3B, ARID4B, ARID5B, ARIH2, ARK2N, ARL13B, ARL14EPL, ARL15, ARL4D, ARL6, ARL6IP5, ARMC10, ARMC5,
ARMCX1, ARNT, ARRDC3, ARSA, ASAH1, ASAH2, ASB1, ASB4, ASCC2, ASH2L, ASIC5, ASNS, ASPA, ASPNAT, ASTN1, ASXL1, ATAT1, ATCAY, ATF6, ATG101, ATG13, ATG14, ATG9B, ATL1, ATN1,
ATOSB, ATP11A, ATP1A1, ATP1A2, ATP1B1, ATP2A2, ATP2A3, ATP2B2, ATP5F1D, ATP5MC2, ATP5PD, ATP6V1G3, ATP8A1, ATP8B2, ATP9A, ATPAF2, ATRX, ATXN1, ATXN2, ATXN7L1, ATXN7L3, AURKA, AURKC, AVPI1, AWAT2,
B3GALT4, B3GNT1, B3GNT7, B4GALNT3, B4GALT1, B4GALT5, B4GALT6, BACE1, BACH1, BAG1, BAIAP2, BAIAP2L1, BANF1, BANF2, BARHL1, BAZ2A, BAZ2B, BCAR1, BCAS1, BCAT1, BCAT2, BCL2, BCL2A1, BCL2L11, BCL2L14,
BCL3, BCL6B, BCL7B, BCOR, BCS1L, BDH2, BDNF, BECN1, BET1, BHLHA15, BHLHE40, BICRA, BLCAP, BLNK, BLOC1S3, BMERB1, BMF, BMI1, BMPR1A, BMPR1B, BMX, BOLA2, BORA, BORCS5, BORCS6,
BPHL, BPIFC, BRCA1, BRD10, BRD8, BRINP2, BRMS1, BSDC1, BST1, BST2, BTBD17, BTD, BTF3L4, BTN2A2, BTRC, BUB1, C12orf57, C12orf60, C16orf46, C17orf67, C19orf47, C1orf50, C1orf54, C1QTNF9, C21orf91,
C22orf15, C2CD3, C2CD5, C3orf62, C3orf70, C9orf152, C9orf40, CA12, CA13, CABYR, CACHD1, CACNA1C, CACNA2D1, CACNB3, CACNB4, CACNG3, CACYBP, CADM1, CADM3, CALCA, CALCOCO2, CALD1, CALHM1, CALHM5, CALM1,
CALN1, CALY, CAMK2B, CAMK2N1, CANX, CAPN1, CAPN5, CAPNS1, CAPRIN1, CAPZB, CARD19, CARNMT1, CASK, CASP3, CASP9, CASQ2, CBARP, CBR4, CBX1, CBX3, CBX5, CBX7, CBX8, CBY1, CCAR1,
CCDC102A, CCDC106, CCDC116, CCDC12, CCDC124, CCDC14, CCDC150, CCDC158, CCDC171, CCDC187, CCDC28A, CCDC33, CCDC34, CCDC38, CCDC60, CCDC61, CCDC63, CCDC77, CCDC83, CCDC85A, CCDC85B, CCDC88B, CCKAR, CCL25, CCN1,
CCN2, CCN3, CCNC, CCND3, CCNT2, CCP110, CCT3, CD109, CD14, CD160, CD2, CD200R1, CD22, CD24, CD2BP2, CD300LD, CD300LG, CD38, CD47, CD6, CD68, CD79A, CDA, CDC14B, CDC25A,
CDC42EP1, CDC42EP3, CDC42SE1, CDCA3, CDCA4, CDCA5, CDCA8, CDH1, CDH10, CDH13, CDH3, CDH6, CDIN1, CDK1, CDK12, CDK14, CDK17, CDK19, CDK2, CDK2AP1, CDK5, CDKL3, CDKL4, CDKN1B, CDR2,
CDS1, CDSN, CDX1, CDX4, CDYL, CEBPD, CEBPE, CEBPZ, CELF1, CELF3, CELSR3, CENATAC, CENPA, CENPL, CENPM, CEP112, CEP120, CEP164, CEP55, CEP68, CEP89, CEPT1, CERKL, CFAP119, CFAP20,
CFAP263, CFAP95, CFB, CFH, CFLAR, CFP, CGNL1, CHCHD10, CHCHD2, CHCHD3, CHCHD4, CHD2, CHD6, CHD7, CHD9, CHI3L1, CHML, CHMP1A, CHMP4C, CHN2, CHRM4, CHST10, CHST8, CHTF8, CIAO2A,
CIC, CIDEA, CILK1, CIMAP1A, CINP, CISD1, CISH, CIT, CKAP2, CKAP4, CKB, CKS1B, CLCA4, CLCC1, CLCN3, CLCN6, CLDN14, CLDN2, CLDN4, CLDN5, CLEC11A, CLEC12A, CLIC1, CLIP3, CLK1,
CLK4, CLN3, CLN5, CLPB, CLPS, CLPSL2, CLPTM1, CLRN1, CMAS, CMKLR2, CMTM5, CMTM7, CNGA3, CNIH4, CNN3, CNOT10, CNOT11, CNOT3, CNPY1, CNPY2, CNST, CNTNAP2, COASY, COBL, COIL,
COL17A1, COL4A1, COL4A2, COMMD3, COMMD4, COPS5, COPS6, COPZ2, COQ10A, COQ2, COQ5, CORO2B, CORO6, COX20, COX4I1, COX5A, COX6B2, COX6C, COX7A1, COX7B, COX7C, COX8A, CPE, CPED1, CPLX1,
CPSF4, CPSF4L, CPT1A, CREB3L2, CREB3L4, CRELD1, CRIP1, CRIP2, CRISP1, CRKL, CRMP1, CROCC, CRP, CRTAC1, CRY1, CRYGC, CRYGD, CRYZL1, CSF2RA, CSN3, CSNK1E, CSNK1G2, CSNK2A1, CSPG5, CSPP1,
CSRNP1, CSRNP3, CSRP1, CST3, CSTF1, CSTF2T, CSTF3, CTBP2, CTDSP2, CTH, CTNNAL1, CTNNB1, CTSA, CTSB, CTSF, CTSW, CUL4B, CUL5, CWF19L2, CXCR4, CXXC5, CYB5A, CYP11A1, CYP51A1, CYTH2,
DAB1, DAB2IP, DAD1, DALRD3, DAPK3, DAPP1, DARS2, DAXX, DBF4, DCAF4, DCDC2, DCLRE1C, DCTN2, DCUN1D3, DDAH2, DDC, DDIAS, DDIT4, DDIT4L, DDR1, DDX17, DDX19B, DDX24, DDX31, DDX56,
DDX6, DEDD2, DEF8, DEFB1, DELE1, DENND2A, DENND2C, DEPTOR, DET1, DGCR2, DGKE, DGKH, DGKQ, DHH, DHRS7B, DHX32, DHX34, DHX35, DHX37, DHX57, DHX8, DHX9, DIAPH1, DIDO1, DIP2B,
DIS3L, DIXDC1, DKK1, DLC1, DLG1, DLGAP2, DLGAP3, DLGAP5, DLL1, DLL4, DLX6, DMAC2L, DMD, DMKN, DMTN, DNAAF3, DNAH14, DNAI7, DNAJB6, DNAJC16, DNAJC6, DNAJC7, DNASE2, DND1, DNMT3A,
DNMT3B, DNMT3L, DOCK5, DOCK7, DOCK8, DOK2, DOLPP1, DPAGT1, DPEP3, DPH3, DPP4, DPP6, DPPA2, DPPA3, DPPA4, DPPA5, DPY30, DPYS, DPYSL4, DRAM1, DRAM2, DRC3, DRC8, DST, DSTYK,
DTNA, DTNB, DTWD2, DUS1L, DUS3L, DUSP1, DUSP10, DUSP12, DUSP6, DVL2, DYNC1I2, DYNC1LI1, DYRK3, EAF2, EBF1, EBF2, EBF3, EBI3, ECHDC2, ECT2, EDN2, EEA1, EED, EEF1A1, EEF1G,
EEF2, EEF2K, EEF2KMT, EFHB, EFHD2, EFNA4, EFNB2, EFNB3, EFS, EGF, EGLN3, EGR2, EGR3, EHD1, EHF, EHMT1, EHMT2, EI24, EIF1, EIF1AD, EIF1AX, EIF2AK2, EIF3L, EIF4A1, EIF4A2,
EIF4E1B, ELAVL1, ELAVL2, ELAVL4, ELL2, ELMO1, ELOVL6, ELOVL7, EMB, EMC8, EML6, EMP2, EMSY, ENAH, ENC1, ENGASE, ENO1, ENOPH1, ENPP3, ENPP6, ENTPD1, EPAS1, EPB41, EPB41L1, EPB41L3,
EPB41L4A, EPC1, EPC2, EPCAM, EPHA1, EPHA4, EPHB1, EPHB4, EPHX2, EPHX3, EPN2, EPOP, ERAS, ERCC2, ERCC6, ERLIN1, ERMP1, ERP44, ESAM, ESPN, ETAA1, ETFDH, ETFRF1, ETV1, ETV2,
ETV4, ETV5, ETV6, EVC, EVC2, EXOC3L1, EXOSC4, EXOSC6, EXT1, EXTL1, EYA1, EYA2, EZH1, EZH2, F13B, F2RL1, FAAP24, FABP1, FABP3, FAH, FAM110B, FAM114A1, FAM131A, FAM13C, FAM162A,
FAM168A, FAM229A, FAM234A, FAM3C, FAM53B, FAM91A1, FARP1, FASN, FBF1, FBLIM1, FBLN1, FBP1, FBXL12, FBXL13, FBXL19, FBXL3, FBXO15, FBXO2, FBXO22, FBXO27, FBXO31, FBXO32, FBXO44, FBXO47, FBXO5,
FBXO6, FBXO7, FBXO9, FBXW10, FBXW9, FDFT1, FEM1A, FEM1B, FEZF2, FGD1, FGD4, FGF17, FGF19, FGF4, FGFBP1, FGFR1, FGFR2, FGGY, FGR, FHIP2A, FHIT, FIBP, FIGN, FIMP1, FIRRM,
FKBP4, FKBP7, FKBP8, FLACC1, FLAD1, FLCN, FLI1, FLRT3, FLYWCH1, FLYWCH2, FMC1, FN1, FNBP1, FNBP4, FNDC1, FNDC3B, FNDC4, FOLR2, FOS, FOXA2, FOXD1, FOXD2, FOXD4, FOXJ1, FOXP1,
FOXR1, FOXRED2, FPR2, FRAT1, FRAT2, FREM2, FRMD5, FRMD6, FRRS1, FRS2, FRYL, FSCN1, FSD1L, FSTL1, FTL, FUBP3, FUNDC1, FUT9, FUZ, FZD10, FZD2, FZD3, FZD5, FZD7, FZD8,
G2E3, G6PC2, GABARAP, GABARAPL2, GABRA6, GABRP, GAD1, GAD2, GADD45A, GADD45B, GADD45G, GALNT2, GALNT9, GALR2, GAPDH, GAS1, GAS7, GATB, GBA2, GBF1, GBX2, GCDH, GCK, GCKR, GCLC,
GCLM, GCM1, GCNT1, GCNT2, GDF3, GDF5, GEMIN7, GET4, GFOD1, GFPT2, GGA2, GGPS1, GGT5, GHRH, GID4, GID8, GIMAP4, GIP, GIPC1, GIT1, GJA1, GJB3, GJB4, GJC1, GLDC,
GLI2, GLOD5, GLRX2, GLS2, GLT1D1, GLTP, GLUD1, GMEB1, GMNC, GNA11, GNA13, GNAI2, GNAS, GNB5, GNG13, GNL3L, GNPNAT1, GNRHR, GOLGA7, GOLPH3, GOLPH3L, GOT1L1, GPA33, GPAA1, GPATCH1,
GPATCH3, GPBP1L1, GPC4, GPC6, GPKOW, GPN1, GPR108, GPR141, GPR142, GPR157, GPR179, GPR19, GPR45, GPRC5B, GPS1, GPT2, GPX2, GPX4, GPX7, GRAMD1A, GRAMD2B, GRAP2, GRHL2, GRIK3, GRIK4,
GRM4, GRSF1, GSAP, GSC, GSE1, GSK3A, GSN, GSPT1, GSTA3, GSTA4, GSTM2, GSTM3, GSTP1, GSX1, GTF2A1, GTF2F2, GTF2I, GTF2IRD2, GTF3C3, GTF3C4, GTF3C6, GTPBP2, GTPBP6, GTSE1, GTSF1L,
GZF1, H1-1, H1-2, H1-3, H1-4, H1-5, H1-6, H2AC11, H2AC12, H2AC13, H2AC14, H2AC15, H2AC20, H2AC21, H2AC25, H2AC4, H2AC6, H2AC7, H2AC8, H2AJ, H2AX, H2AZ1, H2BC11, H2BC12, H2BC13,
H2BC14, H2BC15, H2BC17, H2BC21, H2BC26, H2BC27P, H2BC3, H2BC4, H2BC6, H2BC7, H2BC8, H2BP2, H3-3B, H3C1, H3C10, H3C11, H3C2, H3C3, H3C4, H3C6, H3C8, H4C1, H4C11, H4C12, H4C14,
H4C16, H4C2, H4C3, H4C4, H4C6, H4C8, H4C9, H6PD, HADH, HAL, HARBI1, HAS3, HASPIN, HAT1, HAVCR1, HBEGF, HBP1, HBS1L, HDAC1, HDAC6, HDAC7, HDAC9, HDDC3, HEATR1, HEATR3,
HECTD3, HEG1, HELB, HELLS, HELZ, HEPACAM2, HERC4, HES7, HESX1, HEXA, HEXB, HHIP, HIF1AN, HINFP, HIP1, HIVEP3, HK2, HK3, HLA-DRA, HLF, HLTF, HMCES, HMGB1, HMGB3, HMGCR,
HMGN5, HMGXB4, HMMR, HMOX1, HNRNPA2B1, HNRNPDL, HNRNPL, HNRNPR, HNRNPU, HOXA1, HOXB1, HOXB13, HOXC13, HOXC5, HOXC6, HOXD12, HOXD13, HPS3, HROB, HS3ST3B1, HS6ST1, HS6ST2, HSD17B1, HSD17B11, HSD17B14,
HSD17B3, HSDL2, HSF2, HSP90AA1, HSP90AB1, HSPA12A, HSPA1B, HSPB1, HTR1D, HTR3B, HYAL1, HYAL2, HYAL3, IARS1, ICE2, ID1, ID3, IDH2, IDH3A, IDO2, IDUA, IER2, IER5L, IFI30, IFI35,
IFITM1, IFITM2, IFITM3, IFNAR1, IFNAR2, IFNG, IFNGR2, IFRD2, IFT172, IFTAP, IGF1, IGF2BP2, IGF2BP3, IGFALS, IGFBP2, IGFBPL1, IGSF5, IGSF8, IL10, IL12B, IL17D, IL17RD, IL2, IL20RA, IL25,
IL6ST, ILF3, ILRUN, IMPA2, IMPDH2, INA, INAVA, ING4, INHA, INHBC, INMT, INO80, INO80B, INPP5J, INPPL1, INSL3, INSM1, INVS, IP6K1, IPMK, IPO5, IQCK, IREB2, IRF1, IRF2BPL,
IRX2, IRX5, ISLR2, ITFG2, ITGA1, ITGA5, ITGA9, ITGAV, ITGB3, ITGB8, ITPK1, ITPR1, ITSN1, JAG1, JAM2, JAM3, JARID2, JPH3, JUNB, JUP, KANK3, KANK4, KANSL1, KAT2B, KAT7,
KAT8, KATNAL2, KAZN, KBTBD2, KBTBD8, KCMF1, KCNA7, KCNIP2, KCNJ5, KCNJ6, KCNJ8, KCNJ9, KCNK1, KCNK5, KCNN1, KCNN2, KCNQ2, KCNRG, KCNT2, KCNU1, KCTD2, KCTD3, KCTD4, KCTD6, KDM2B,
KDM3A, KDM3B, KDM4C, KHDRBS3, KIAA0319, KIAA2013, KICS2, KIF11, KIF13A, KIF13B, KIF18A, KIF20A, KIF21A, KIF2C, KIF3A, KIF5A, KIFC1, KIFC3, KIRREL2, KIT, KITLG, KLF12, KLF2, KLF3, KLF6,
KLF7, KLF9, KLHDC3, KLHDC7A, KLHL13, KLHL2, KLHL21, KLHL26, KLHL28, KLHL34, KLHL5, KLHL7, KLK3, KMT2B, KNCN, KNG1, KNOP1, KRT12, KRT14, KRT7, KRT9, KRTAP13-1, KRTAP5-5, KTI12, L1TD1,
L2HGDH, LAMA1, LAMC2, LAP3, LAPTM4A, LAPTM4B, LARP7, LARS1, LASP1, LATS2, LCOR, LDB1, LDHAL6B, LDHB, LDHD, LDLRAD4, LEF1, LEFTY1, LEFTY2, LEKR1, LEMD1, LENG9, LEO1, LETM2, LETMD1,
LFNG, LGALS2, LGALS9, LGR4, LGTN, LHFPL5, LHPP, LHX3, LHX5, LIMA1, LIMS1, LINS1, LIPH, LIX1, LMAN1, LMAN2, LMBR1, LMBRD2, LMNB2, LMTK2, LMX1B, LNPEP, LOC100505767, LOC101928761, LOC101929327,
LOC102723903, LOC646862, LONP1, LONRF1, LONRF2, LPAR6, LPP, LRAT, LRCH4, LRIG1, LRP2, LRPAP1, LRRC15, LRRC2, LRRC28, LRRC34, LRRC36, LRRC40, LRRIQ4, LRRN2, LRRN4, LRRTM3, LRTM2, LSM10, LSM2,
LTBR, LURAP1L, LUZP1, LY6E, LY6G6C, LY75, LYPD3, LYPLA1, LYRM1, LYSMD3, LZTS2, M1AP, M6PR, MACROH2A1, MAD1L1, MAD2L1BP, MAFA, MAFB, MAGED1, MAGI1, MAGI3, MAGOH, MAGT1, MAK16, MAMDC2,
MAN1A1, MANEA, MAP10, MAP2K1, MAP4K4, MAP6, MAP7, MAP7D1, MAP7D3, MAPK12, MAPK15, MAPK4, MAPKAP1, MAPKAPK3, MAPKAPK5, MARCKS, MARS1, MAS1, MASP2, MAT2B, MATCAP1, MATN2, MATN3, MAVS, MAX,
MBD3, MBP, MBTPS1, MBTPS2, MC1R, MCF2, MCF2L, MCIDAS, MCL1, MCM10, MCM3, MCTP2, MCTS1, MCUR1, MDC1, MDGA1, MDK, MDM4, MEA1, MED1, MED14, MED17, MED18, MED23, MED25,
MED26, MEF2B, MEF2D, MEGF10, MEGF9, MEI4, MEIG1, MEIS1, MESD, MESP2, METAP1D, METTL15, METTL16, METTL18, MEX3A, MEX3C, MFAP1, MFNG, MFSD6, MGAT3, MGAT4C, MGAT5B, MGRN1, MIB2, MIDN,
MIF, MIGA1, MIIP, MIX23, MKNK1, MKRN1, MLEC, MLLT11, MLLT6, MLX, MMACHC, MME, MMEL1, MMP11, MMP20, MMP21, MN1, MOAP1, MOB3C, MOBP, MOCOS, MOG, MOGAT1, MOGS, MORC1,
MORC3, MOV10, MPDU1, MPHOSPH8, MPIG6B, MPLKIP, MPND, MPZL1, MRAS, MREG, MRFAP1, MRGPRE, MRM2, MRPL24, MRPL36, MRPL38, MRPL45, MRPL51, MRPS10, MRPS12, MRPS18B, MRPS23, MRPS24, MRPS31, MRTFA,
MRTFB, MS4A10, MSANTD4, MSH2, MSH5, MSH6, MSI1, MSL1, MSLN, MSMB, MSX1, MTCL1, MTF2, MTFR1, MTHFR, MTM1, MTMR12, MTMR9, MTNAP1, MTNR1A, MTRF1L, MTSS1, MTUS1, MTUS2, MUC1,
MUSK, MVB12A, MVB12B, MVD, MXD3, MYBL1, MYBL2, MYBPH, MYC, MYCL, MYCN, MYD88, MYEF2, MYH9, MYL11, MYO18A, MYO1E, MYO1G, MYO5C, MYOZ3, MYT1, MYT1L, MZF1, MZT1, N4BP2,
N4BP3, NAA80, NACC2, NAIF1, NAMPT, NANOG, NANOS3, NAPG, NAPRT, NARS1, NAV1, NAV2, NBR1, NCAM1, NCAPD2, NCEH1, NCF2, NCKAP5, NCOA3, NCOA5, NCOA7, NCOR1, NCOR2, NCS1, NDC1,
NDOR1, NDRG4, NDST1, NDUFAF3, NDUFAF4, NDUFAF6, NDUFAF7, NDUFB4, NDUFB8, NDUFS6, NDUFV1, NDUFV2, NECTIN2, NECTIN3, NEDD4, NEDD4L, NEFL, NEFM, NELFA, NELFE, NEMF, NES, NEURL1, NEURL2, NEUROD1,
NEUROG1, NEUROG3, NEXMIF, NF2, NFASC, NFAT5, NFATC2IP, NFE2L2, NFIB, NFKBIA, NFKBIB, NFYB, NHLRC3, NHSL1, NHSL3, NICN1, NID2, NINJ1, NINJ2, NKAIN4, NKIRAS2, NKX2-2, NKX2-4, NKX6-2, NMD3,
NME1, NMU, NNMT, NNT, NOCT, NOD1, NODAL, NOL6, NOL9, NOLC1, NOP58, NOTCH1, NOTUM, NPAS3, NPC1, NPHS1, NPTX2, NPY1R, NQO1, NQO2, NR0B1, NR1H2, NR1I3, NR2C2AP, NR2F6,
NR5A2, NR6A1, NRARP, NRBP2, NREP, NRIP1, NRSN1, NRTN, NSF, NSL1, NSMAF, NT5C2, NT5C3A, NT5DC2, NT5DC3, NT5E, NTN1, NTN3, NTNG1, NTNG2, NUAK2, NUBPL, NUCKS1, NUDCD2, NUDT1,
NUDT13, NUDT21, NUDT4, NUFIP2, NUP35, NUP88, NUSAP1, NVL, NXN, NXPH1, NXPH3, NXPH4, NXT1, OAS1, OAS2, OAZ1, OCEL1, ODAD3, OGFOD1, OGT, OIP5, OLFML2A, OLFML2B, ONECUT1, OOEP,
OPN3, OR2C1, OR2H2, OR4D9, OR5C1, OR5V1, OR6S1, OR7A5, OR7E24, OR8D2, OR8U1, OS9, OSBPL11, OSBPL3, OSBPL6, OSTF1, OTOP1, OTUD7A, OTUD7B, OTX2, OVOL2, OXR1, OXTR, P3H1, P3H3,
P4HA3, P4HB, PACS1, PAFAH1B1, PAFAH1B3, PAFAH2, PAK1IP1, PALM2AKAP2, PALM3, PALMD, PALS2, PARP1, PARP14, PARP16, PARP6, PASK, PATZ1, PAX6, PBK, PCBP3, PCBP4, PCCB, PCDHGA1, PCDHGA12, PCDHGA2,
PCDHGA3, PCDHGB1, PCDHGB3, PCDHGC5, PCGF5, PCIF1, PCMTD1, PCNX4, PCOLCE2, PCSK1N, PCYT1B, PDCD7, PDCL, PDCL2, PDE12, PDE1A, PDE1B, PDE4C, PDE7A, PDE8A, PDGFA, PDGFC, PDHB, PDIA4, PDIA6,
PDIK1L, PDK1, PDLIM1, PDLIM4, PDPK1, PDPN, PDS5A, PDSS1, PDYN, PDZD4, PDZD7, PDZK1, PECAM1, PEF1, PEG10, PEG3, PELI3, PELP1, PER1, PER3, PEX11A, PEX11G, PF4, PFKFB4, PFN1,
PGA5, PGGHG, PGLS, PGM2L1, PHACTR1, PHACTR3, PHAF1, PHB1, PHC1, PHF11, PHF12, PHF13, PHF19, PHF20, PHF21A, PHF23, PHF3, PHIP, PHKG2, PHLDA2, PHOX2B, PHTF2, PHYH, PI16, PIAS3,
PIAS4, PIF1, PIGV, PIGY, PIH1D1, PIK3IP1, PIK3R2, PIM1, PIM2, PIM3, PIN4, PINK1, PIP5K1A, PIPOX, PIR, PIRT, PITPNC1, PITX2, PITX3, PKD2, PKIA, PKM, PKMYT1, PKN2, PKNOX1,
PLA2G10, PLA2G12B, PLA2G1B, PLA2G3, PLA2G4E, PLA2G5, PLA2G6, PLAUR, PLBD1, PLCD3, PLCD4, PLCE1, PLCG2, PLCXD1, PLD3, PLEC, PLEKHA1, PLEKHA2, PLEKHA3, PLEKHA7, PLEKHF2, PLEKHG3, PLEKHM1, PLET1, PLIN3,
PLK3, PLOD1, PLPP1, PLPP3, PLSCR1, PLXDC1, PLXNA2, PMAIP1, PMPCB, PMVK, PNMA2, PNP, PNPLA1, PNRC1, POC1A, PODXL, POFUT2, POLD2, POLDIP3, POLR2E, POLR2J, POLR2M, POLR3A, POLR3GL, POMGNT2,
POMP, POMT1, POPDC3, PORCN, POT1, POU2F3, POU5F1, PPCDC, PPEF2, PPHLN1, PPIC, PPIH, PPM1B, PPM1E, PPME1, PPP1CC, PPP1R10, PPP1R14A, PPP1R15B, PPP1R16B, PPP1R7, PPP1R9A, PPP2R2D, PPRC1, PPT1,
PRAP1, PRCC, PRCP, PRDM10, PRDM14, PRDX2, PRDX6, PRELID1, PREP, PRG1, PRIMPOL, PRKAG1, PRKAR2A, PRKCI, PRKCQ, PRKCSH, PRKN, PRMT3, PRMT8, PRODH2, PROSER1, PROZ, PRPF18, PRPH, PRPS1,
PRPS2, PRR11, PRR13, PRR14, PRR19, PRRC2A, PRRC2B, PRRG4, PRRT3, PRSS22, PRSS33, PRSS41, PRSS46P, PRSS50, PRTG, PRXL2B, PSD3, PSIP1, PSMD1, PSMD7, PSMD8, PSME3IP1, PTBP2, PTCD1, PTCH2,
PTEN, PTGER2, PTGFRN, PTGIS, PTGR2, PTGS1, PTK2B, PTK7, PTMA, PTOV1, PTPN13, PTPN18, PTPN2, PTPN6, PTPRF, PTPRG, PTPRZ1, PUF60, PUM1, PURA, PVR, QPRT, QRFPR, QRICH1, QTMAN,
RAB11B, RAB1A, RAB20, RAB24, RAB2B, RAB30, RAB38, RAB3IP, RAB42, RAB4A, RAB5B, RAB7A, RAB8B, RABGAP1L, RABGEF1, RABIF, RACGAP1, RACK1, RAD18, RAD23B, RAD51B, RADIL, RAG2, RAI1, RAI14,
RALB, RALBP1, RALGDS, RANGAP1, RAP1B, RAPGEF5, RARG, RARS1, RASGRP1, RASL10B, RASSF1, RAX, RBAK, RBBP5, RBBP7, RBFOX1, RBFOX2, RBL2, RBM14, RBM34, RBMS2, RBMX, RBMXL2, RBPJ, RBPMS2,
RCAN2, RCC2, RCL1, RCN1, RCOR2, RDX, REEP3, REEP5, REG3G, RELL1, RENBP, REP15, REPS1, RERG, RESF1, REST, RETN, REV3L, RFC5, RIGI, RIMOC1, RMP64, SACK1D, SACK1E, SAMTOR,
SAXO6, SHLD2, SLC71A1, SNU13, SPINDOC, SPMAP1, STYXL2, TCIM, TEDC1, TEKTIP1, TIMCC, TLNRD1, TSLIG2, TSLIG3A, TSLIG3C, UTP4, VCF1, VPS50, YJU2
